Dietary Carbohydrates
Homo sapiens, Harmonizome dataset CTD Gene-Chemical Interactions

Link: http://ctdbase.org/detail.go?type=chem&acc=D004040
Set type: chemical
Association: gene-chemical associations by manual literature curation
Measurement: association by literature curation

Genes (18):
- ADIPOQ (adiponectin, C1Q and collagen domain containing)
- CAT (catalase)
- IL10 (interleukin 10)
- IL1RN (interleukin 1 receptor antagonist)
- IL6 (interleukin 6)
- INS (insulin)
- IRS1 (insulin receptor substrate 1)
- KEAP1 (kelch like ECH associated protein 1)
- LEP (leptin)
- LIPE (lipase E, hormone sensitive type)
- NCF1 (neutrophil cytosolic factor 1)
- NFE2L2 (NFE2 like bZIP transcription factor 2)
- NOS2 (nitric oxide synthase 2)
- NOS3 (nitric oxide synthase 3)
- PLIN1 (perilipin 1)
- PNPLA2 (patatin like domain 2, triacylglycerol lipase)
- SOCS3 (suppressor of cytokine signaling 3)
- SREBF1 (sterol regulatory element binding transcription factor 1)
